CYB5B (Homo sapiens): relations recorded in MSigDB transcription factor motif sets

CYB5B has its expression controlled by IRF1; IRF8; STAT1; STAT2.